# mood disorder

Organism: Xenopus tropicalis
Source: Alliance of Genome Resources disease annotations
Evidence codes: IEA electronic annotation

A cognitive disorder that involves a disturbance in mood as the predominant underlying feature.

Associated genes (16):
- adcy9 (adenylate cyclase 9): implicated via orthology, IEA based on ADCY9 (Hsa)
- avpr1b (arginine vasopressin receptor 1B): implicated via orthology, IEA based on AVPR1B (Hsa)
- bdnf (brain-derived neurotrophic factor): marker via orthology, IEA based on BDNF (Hsa)
- c3 (complement C3): marker via orthology, IEA based on C3 (Hsa)
- hcn1 (hyperpolarization activated cyclic nucleotide gated potassium channel 1): implicated via orthology, IEA based on Hcn1 (Rno)
- LOC100491968 (complement C3): marker via orthology, IEA based on C3 (Hsa)
- LOC100492134 (complement C3): marker via orthology, IEA based on C3 (Hsa)
- LOC100492966 (A.superbus venom factor 1): marker via orthology, IEA based on C3 (Hsa)
- LOC100497762 (complement C3): marker via orthology, IEA based on C3 (Hsa)
- LOC100497914 (complement C3): marker via orthology, IEA based on C3 (Hsa)
- LOC101734099 (complement C3): marker via orthology, IEA based on C3 (Hsa)
- LOC108646250 (complement C3): marker via orthology, IEA based on C3 (Hsa)
- nr3c1 (nuclear receptor subfamily 3 group C member 1): implicated via orthology, IEA based on nr3c1 (Dre)
- polg (polymerase (DNA) gamma, catalytic subunit): implicated via orthology, IEA based on Polg (Mmu)
- rara (retinoic acid receptor alpha): marker via orthology, IEA based on RARA (Hsa)
- sat1 (spermidine/spermine N1-acetyltransferase 1): implicated via orthology, IEA based on SAT1 (Hsa)

Further genes annotated to more specific terms (248):
erbb4, tlr7, pde4c, slc5a7, il6, gpm6a, galnt10, raph1, fosb, bax, crp.2, syne1, calhm2, cyp2a6.3, fos, cyp3a5, slc18a1.3, slc6a4l, marcks, atp5pd, hspa1b, stk33, adra2a, jun, dusp1,
ntrk2, rbfox3, alg9, brsk2, mc1r, XB5769266, slc18a1.7, ndufb7, grik1, mc4r, grin2b, reln, LOC100495518, cyp2a6.7, XB5845204, brd1, nqo1, nppc, htr1b, eif4b, chrnb4, hipk2, camk2a, gsk3b, cyp2a6.5,
slc18a1.5, LOC116410450, ank3, sncg, oprk1, drd2, gpm6b, gpx1, npy2r, apcs.3, psme1, gata1, pawr, tnfrsf11b, med12, bpil, igf1, cyp1a1, gria3, prep, LOC101731511, LOC100494106, sstr5, dgka, LOC100487846,
grin2a, nos1, ctnnd2, apoa4, cat.3, rbfox1, gabra3, prl.2, crhbp, bcl2l1, LOC100495359, hdac5, drd1, l1cam, cat.2, cat, atp1a3, xbp1, gabrd, cyp3a4.2, crhr1.2, mhc2-daa, cs, pdyn, serpine1,
etv1, crp.1, gabra5, ca1, gpx3, adipoq, XB5857568, lhx9, il1b, rbfox2, ndufs7, cyp2a6.9, pde4d, adcy7, clock, pde4b, cplx4, gria4, cyp2a6.2, apcs.2, gria2, ren, galntl6, LOC105946938, pde4a,
LOC100494223, slc18a1.8, mbl2, cntnap2, chmp3, calm2, tent5a, slc6a4, dcc, slc18a1.4, ncam1, morc1, gria1, igsf9, nos1ap, ppp1r1b, ptgs1, mfn2, bmal1, gad1, s100a10, nefl, xirp2, htr3b, slc6a2,
pdpk1, foxp2, rap1gap, drd1c, igsf9b, chrnb3, crtc1, grik2, snca, crh.2, slc18a1, ddc, tph1, npy, slc35d2, grn, LOC100135405, pclo, oprm1, ptgs2, il10, cplx2, cdc42, abat, cplx3,
htr2c, lhx8, comt, dbh, gabrb1, pla2g2d, gdnf, mapk1, ttk, atosb, syn1, drd5, lhx2, chat, per3, il6r, gad2, tph2, nrg1, cyp2a6.10, ngfr, LOC100487054, tbx3, th, etv4,
prl, becn1, chrm2, lhx6, chrna3l, cyp3a4, akt1, LOC100497196, fadd, hipk1, arrb1, gnb3, calm1, cdk5r1, hspa1l, hipk3, slc35d1, cdk5, hsp70, htr1a, nts, ngf, gch1, cyp2a6.8, crh,
comt.2, apoa1, pten, LOC100498019, neo1, panx1, vwf, htr2a, cplx1, gata2, esr2, hap1, dnajc27, kmo, LOC116412125, cadm1, creb1, plp1, oxtr, tbx2, srsf3, brsk1, rgs6

Identifier: DOID:3324
Synonyms: affective disorder; affective disorders; episodic mood disorder; mood disorders
Parent terms: is a cognitive disorder
Child terms with annotated genes: depressive disorder (204); bipolar disorder (64)
